PMC10229128-elife-82617-supp6.xlsx-IFNG 2H STAT1 Piccolo-motif Alt ID STAT1
Homo sapiens, Enrichr library Rummagene transcription factors

Study: PMC10229128
Set type: gene sets mined from supplementary tables of open-access papers
Resource: https://rummagene.com/

Genes (39):
MYCN, CTCF, TFAP2B, TFE3, FOSL1, JUNB, FOSL2, OLIG3, ZBTB7A, MLXIPL, RBPJ, ID4, NEUROD2, CTCFL, FOS, TFEB, HIC2, USF2, CLOCK, MXI1, JDP2, MNT, TCF4, USF1, RUNX3,
THAP1, JUND, NFIX, STAT3, MAX, TCF3, OLIG2, STAT1, POU4F2, TFAP2C, RUNX1, TFEC, RUNX2, ESR2
